Organism: Gallus gallus
Source: Gene Ontology annotations
Aspect: cellular component
Evidence codes: IBA biological aspect of ancestor; IEA electronic annotation

Genes annotated directly (2):
- TNNI1: part of, IEA
- TNNC2: part of, IBA

Genes annotated directly: part of, IEA; IBA (4):
TNNI3 TNNT3 TNNI2 TNNT2

Further genes annotated to more specific terms (1):
TNNC1

GO term: troponin complex
A complex of accessory proteins (typically troponin T, troponin I and troponin C) found associated with actin in muscle thin filaments; involved in calcium regulation of muscle contraction.
Identifier: GO:0005861
Parent terms: is a protein-containing complex; part of striated muscle thin filament
Child terms with annotated genes: cardiac Troponin complex (2)
